Fasting Hypoglycemia
Homo sapiens, DisGeNET, curated associations

UMLS: C0271708
Class: Disease or Syndrome

Associated genes (10):
- IGF2 (insulin like growth factor 2): score 0.41; CTD; 1 papers
- HNF1A (HNF1 homeobox A): score 0.40; CTD; 1 papers
- INS (insulin): score 0.31; CTD; 7 papers
- CACNA1C (calcium voltage-gated channel subunit alpha1 C): score 0.30; CTD; 1 papers
- GSR (glutathione-disulfide reductase): score 0.30; CTD; 1 papers
- IL1B (interleukin 1 beta): score 0.30; CTD; 1 papers
- SERPINA1 (serpin family A member 1): score 0.30; CTD; 1 papers
- PPARA (peroxisome proliferator activated receptor alpha): score 0.30; CTD; 1 papers
- SOD2 (superoxide dismutase 2): score 0.30; CTD; 1 papers
- TNF (tumor necrosis factor): score 0.30; CTD; 1 papers
